maternal aggressive behavior
Bos taurus, Gene Ontology annotations

Aggressive behavior of a female to protect her offspring from a threat.

Identifier: GO:0002125
Synonyms: maternal aggression
Parent terms: is a aggressive behavior
Aspect: biological process
Evidence codes: IBA biological aspect of ancestor

Genes annotated directly (2):
- AVP (arginine vasopressin): involved in, IBA
- OXT (oxytocin/neurophysin I prepropeptide): involved in, IBA
